Gene set: Histone H2B
Organism: Homo sapiens
Source: Harmonizome dataset InterPro Predicted Protein Domain Annotations
Set type: protein domain
Association: protein-protein domain associations by sequence similarity to domain signatures
Measurement: association by computational motif search
Link: https://www.ebi.ac.uk/interpro/entry/IPR000558

Genes (16):
- H2BC1 (H2B clustered histone 1)
- H2BW2 (H2B.W histone 2)
- H2BC21 (H2B clustered histone 21)
- H2BC14 (H2B clustered histone 14)
- LOC102724334 (histone H2B type F-S-like)
- H2BC11 (H2B clustered histone 11)
- H2BC5 (H2B clustered histone 5)
- H2BC3 (H2B clustered histone 3)
- H2BC9 (H2B clustered histone 9)
- H2BC12 (H2B clustered histone 12)
- H2BC18 (H2B clustered histone 18)
- H2BC13 (H2B clustered histone 13)
- H2BC26 (H2B clustered histone 26)
- H2BW1 (H2B.W histone 1)
- H2BC17 (H2B clustered histone 17)
- H2BC15 (H2B clustered histone 15)
